PMC9068765-41467 2022 29960 MOESM11 ESM.xlsx-Overall Phospho Up substrates-Kinase Gene
Homo sapiens, Enrichr library Rummagene signatures

Study: PMC9068765
Set type: gene sets mined from supplementary tables of open-access papers
Resource: https://rummagene.com/

Labelled up (13):
- MAPK3 (mitogen-activated protein kinase 3)
- AURKA (aurora kinase A)
- CDK1 (cyclin dependent kinase 1)
- CDK5 (cyclin dependent kinase 5)
- CSNK2A2 (casein kinase 2 alpha 2)
- NEK2 (NIMA related kinase 2)
- CSNK2A1 (casein kinase 2 alpha 1)
- TTK (TTK protein kinase)
- MAPK1 (mitogen-activated protein kinase 1)
- MARK1 (microtubule affinity regulating kinase 1)
- CSNK2A3 (casein kinase 2 alpha 3)
- CDK7 (cyclin dependent kinase 7)
- CDK2 (cyclin dependent kinase 2)
